Field CA2, stratum lacunosum-moleculare
Mus musculus, Enrichr library Allen Brain Atlas

Set type: genes expressed above or below the brain average in a brain structure
Resource: http://www.brain-map.org/

Up-regulated or higher (421):
Aass, Dcc, Abcc9, Acacb, Acap2, Acsl1, Acsl4, Actr3, Adcy6, Adcy9, Aff3, Aff4, Ahcyl2, Ak4, Akap7, Akt3, Anxa11, Ap3s1, Aqp1, Arf3, Arfip1, Arg2, Arhgap12, Arhgap39, Arhgef25,
Arhgef26, Arid1b, Arl15, Arl5b, Arpc1a, Arpc5, Asphd2, Atp6v0a1, Avpr1a, Bcl11a, Bms1, Bok, Borcs5, Bpifa2, Btbd3, Btbd9, Btn2a2, C11ORF70, C19ORF52, C1ORF27, Cacna2d4, Cacng8, Cadm2, Calhm5, Camk1d,
Camta2, Cblb, Ccbe1, Ccng2, Cd109, Cdc25b, Cdc42se2, Cdh11, Cdh5, Chd1, Chit1, Chrd, Chst11, Chst2, Cib1, Cidea, Cldn2, Clec4g, Clec7a, Clock, Clstn2, Clu, Clvs2, Cnih2, Cnih3,
Cnksr2, Cnot2, Cog5, Col4a2, Col8a2, Commd1, Copb2, Cotl1, Cpa3, Cpne4, Cpox, Cpt1c, Crim1, Crispld1, Crlf1, Crls1, Crmp1, Cryl1, Cstf2t, Ctsc, Cttn, Cyb5r4, Cyp7b1, Dars1, Dcst1,
Ddx3y, Ddx55, Ddx60, Dennd2b, Dhx33, Dnajc16, Dnase1l2, Dock10, Dock4, Dock7, Dok2, Dscaml1, Dsp, Dstn, Dtwd1, Dusp4, Dyrk1a, Dyrk2, Eapp, Echdc2, Efna3, Efs, Eml3, Epha4, Epha6,
Epha7, Ern2, Errfi1, Exoc6b, Ezr, Fam162a, Fat4, Fbxl13, Fbxo34, Fbxw11, Fcer1g, Fgf13, Fgf5, Fgfr1op2, Fibcd1, Flad1, Foxg1, Foxk1, Foxn2, Foxred2, Fyb2, Fyn, Fzd10, Fzd4, Gabra2,
Gabra5, Galnt17, Gnao1, Gnaq, Gng10, Gnptab, Gpa33, Gpat3, Gpr12, Gpr161, Gpt2, Grik4, Grin2a, Gse1, Gsto1, Gtf3c2, Hnrnph3, Homer3, Hoxc9, Hpn, Htr3a, Hunk, Ifngr2, Il16, Il1r1,
Ip6k2, Ippk, Iqgap2, Islr2, Itga7, Itgb2, Iyd, Kbtbd2, Kcng2, Elk1, Kcnj6, Kctd12, Kctd4, Kdm4d, KIAA0247, KIAA2022, Kif15, KIF4A, Klk8, Kpna3, Kpna4, Ksr1, Lamp3, Laptm4a, Laptm5,
Lars2, Lats2, Lct, Lingo3, Lix1, Lmo1, LOC100129924, Lpl, Lrrc8d, Lrrn2, Lrrn3, Lrrtm4, Lsm1, Mad1l1, Map3k15, Mapk7, Mars2, Mas1, Matn2, Maz, Mfap3, Mgat4a, Mindy3, Mmd2, Mmgt1,
Mmp14, Mob3a, Morc3, Mrps24, Mrps33, Mrtfa, Msx1, Mtmr1, Mybl1, Myh9, Mylk3, Myo3a, Nagpa, Nars2, Ncor1, Ndst1, Nedd1, Neurl2, Neurod6, Nfkbil1, Ngf, Nhsl1, Nlrp12, Nmt1, Notch3,
Npm3, Npy2r, Nr3c2, Nr4a3, Nrp1, Nsun2, Nt5dc3, Ntf3, Nxph2, Ogfrl1, Olfml2b, Ooep, Orai2, Ostm1, Otub2, Otud4, Pabpc1, Parp1, Parp4, Patz1, Pawr, Pcdh20, Pcdhb6, Pcgf6, Pdcd5,
Pde1c, Pde4b, Pdia3, Pdlim5, Pex7, Pfn1, Phf20, Pibf1, Pigh, Pip5k1b, Pkp2, Plekha2, Plxna1, Pold2, Pole4, Porcn, Pou4f1, Ppp1r9b, Prkag2, Prlr, Psma1, Psmb2, Ptger3, Ptp4a2, Ptprg,
Ptpru, Pygo1, Qtrt1, R3hdml, Rab5c, Rab8b, Rasl12, Rb1, Rbm11, Rbm22, Rchy1, Rerg, Rgs14, Rims4, Rnf114, Rnf128, Rnf167, Rnf182, Rnf19a, Rnft2, Rpl7l1, Rps6kl1, Rpusd3, Rras2, Rspo1,
Runx2, Ryr3, S100a1, Sash1, Sema3b, Sema3e, Sema5b, Sema6c, Sephs1, Septin9, SERPINA3, Sh3bp5, Sh3rf1, Shisa6, Sipa1l3, Siral2, Slc24a5, Slc25a29, Slc35f5, Slc36a2, Slc39a2, Slc39a6, Slc41a1, Slc44a5, Slc4a7,
Slc9a2, Smoc2, Sms, Sostdc1, Spag6, Spink8, Spn, Ss18, Sstr4, St6galnac2, St6galnac5, Stard13, Stc2, Stim2, Stk4, Syncrip, Tada1, Tafa2, Tbpl2, Tcf4, Tcn2, Tgfb2, Thbs3, Thbs4, Thpo,
Thsd4, Tiparp, Tle1, Tmem131l, Tmem236, Tmem8b, Tmem9b, Tmprss11a, Tnfaip8l3, Tnfrsf13c, Tnfrsf25, Tnrc6c, Tomm34, Topors, Tor1a, Tor2a, Traip, Trem2, Trpm3, Trps1, Ttc13, Twist2, Ube2g2, Ube2t, Ubxn4,
Ust, Vamp2, Vps29, Washc3, Wdr12, Wdr26, Wfikkn2, Yipf6, Zap70, Zbtb11, Zbtb16, Zbtb20, Zdhhc23, Zfc3h1, Zfp182, Zfp277, Zhx3, ZNF189, ZNF658, Znrf4, Zpbp

Down-regulated or lower (426):
Baiap3 Fabp12 Rhbdf1 Cadm4 Msln Gipc2 Kif5a Prokr2 Mrap2 Sema4g Adgrg2 Rnf152 Batf3 Lsp1 Sorcs1 Lsm5 Pear1 Pla2g6 Ret Oat Calb2 Agpat2 Atg4a Akap12 Hs6st2
Oprl1 Kcnt1 Map2k3 E2f3 Trhr Ptchd1 Kcna5 Grin3b Ecel1 Kat2b Nmur1 Mastl Haghl P2rx6 Atp5mf Acap1 Klhl25 Coro2a Fbrs Gnat3 Vav1 Pcdh11x Hoxa3 Fkbp6 Uts2
Slc12a3 Cdca7 Bend6 Fhit Adgre5 Gpx3 Rcan2 Trim66 Fnbp1 Chrna4 Slc30a9 Prune2 Tmem163 Slc18a3 Cntn5 Dlst Plekhb2 Zdhhc19 Lrrc49 Snapc1 Rdx Sod1 Dnajb4 Ubd Brs3
Prkca Ddt Clec12a Gpx5 Dusp26 Phactr4 Arhgef40 Ift27 FAM205A Msl1 Prph2 Chml Btla Cdk18 Hus1 Ndn Polk Galr1 Ctnna3 Nynrin Gabrg1 Mmrn2 Ly96 Macroh2a2 Myom2
Syt2 Scamp3 Klhl36 Kcnh2 Rc3h1 Scg2 Fam20c Plk4 Epha8 Vasp Ccdc136 Spata20 Grip2 Col16a1 Ebf4 Samd4 Crot Sdr39u1 Ttc39a Ghr Nts Yif1a Cdh7 Lhfpl3 Mlana
Gap43 Blvra Ghrl Sv2c Matn3 Gpr6 Stxbp1 Ly9 Alms1 S100a10 Lpin1 Rnd2 Rec8 Prkacb Spp1 Kctd8 Tfpi Adss1 Arl10 Fgf23 Shisal2b Cd302 Grm8 Prmt1 Ubr4
Rims3 KIAA0895 Acly Abhd8 Anxa5 APOBEC3B Met Evl Pbx3 Isg15 Cacng4 Dach1 Zcchc12 Ncam1 Ldhd P2ry2 Lhx5 Nrg2 Agbl3 Paip2b Hes5 Dennd2c Sec61g Caskin2 Tpo
Unc45b Sema3f Gtf2a1 Dhrs3 Krt26 Tmem145 Isoc1 Tnfrsf14 Cux2 Entpd2 Prr5l Olig2 Mrgprd Fgf14 Apc2 Rftn1 Dapl1 Ndufs1 Tshz2 Ank1 Pde6d Efna5 Atp13a4 Glra2 Cartpt
Crybg3 Zfp14 Olfm2 Tapbp Traf5 Ier3 Hsf4 Pdgfrl Itih3 Hhatl Mecp2 Ngb Rassf8 Nherf2 Tspan4 Smoc1 Rbms1 Esyt3 Slc25a47 Snx22 Scrib Nap1l5 Gria4 Myo10 Ece2
Mest Nat1 Kazn Sesn3 Tkt S1pr2 Adamts5 Hcn2 Shh KIAA0930 Tgfb1 Btc Hlx Cbln1 Plcb4 Cideb Stil Als2cl Camk2d C7ORF62 Btg4 Fxyd6 Pld1 Coro6 Osbpl9
Resp18 Cpa6 Hoxb13 Pars2 Arhgef10l Hes7 Septin10 Tnrc6a Gabrq Ubxn8 LGALS9B Bcap31 Grb10 Sh2b2 Cer1 Vwa5b2 Hsd17b13 Nfs1 Glra3 Gpr153 Lfng Rnd1 Tmem120b Cd48 Mid1
Sacm1l Cr1l Cit Glra1 Paqr4 Polr2c Mab21l1 Septin14 Vamp1 Slc17a6 Pctp Dscam Spata16 Yars2 Clcn5 Nid1 Abcc12 Spata9 Slc22a5 Tnfrsf8 Itgb6 C7ORF34 Myh14 Tbc1d4 S1pr4
Hpcal1 Gimap8 B3gnt5 Cdh18 Mrgpre Jam2 Cdyl2 Mrm3 Itga10 Ppm1m Rit2 Pth1r Whrn Cstf2 Cntfr Dynlt5 C14ORF180 Plcxd2 Bdkrb1 Tex101 Pkp1 Il1rl1 Slc20a1 FAM127A Arhgef15
Slc4a3 Myc Mapk12 Xiap Arhgap36 Timm22 C20ORF27 Rhog Gabra3 C1qtnf6 Npffr2 Ankrd34c Ankrd24 Vill Ccdc83 Sgsm1 Pilra ZNF208 Gpsm1 Chrm2 Isl1 Nova1 Slc6a11 Dnlz Abca2
ACSM2A Tnni3k Rgs17 Flywch2 Brca2 Gal Tfcp2 Podxl2 Mcf2 Vegfb Ebf3 Kcnh8 Pigz Fbxo3 Fign Gtf2ird1 Rims2 Gpr101 Glb1l Lrig1 Isyna1 Amy2b Zfhx3 Grin3a Glrb
Adam11 Camsap3 Col15a1 Minar1 Grid2 Cdk2ap1 Cited1 Pacc1 Adamts2 Rasa4 Hap1 Dlk1 Otp Sh2d1b1 Dsg3 Gpr87 Megf11 Spag5 Igdcc4 Dtymk Timp2 Cep295nl Tacr3 Elmo1 Zfp608
Ndufs6 Rxfp4 Slc8a3 Tgif2lx1 Brca1 Cmtm4 Gmnn Adcyap1 Tcerg1l Pold1 Snx8 Mccc1 Bhmt2 Bbs2 Cdk5 Fads6 Plcd4 Bbs10 Vat1l Lgr5 Catsper2 Spryd4 Peg10 Mei1 Gpaa1
Cacna2d2
